L-methionine biosynthesis
Saccharomyces cerevisiae, YeastCyc, ConsensusPathDB

Genes (3):
- MET17 (bifunctional cysteine synthase/O-acetylhomoserine aminocarboxypropyltransferase MET17)
- MET2 (homoserine O-acetyltransferase)
- MET6 (5-methyltetrahydropteroyltriglutamate-homocysteine S-methyltransferase)
